GO term: dGMP metabolic process
Species: Rattus norvegicus
Database: Gene Ontology annotations
Description: The chemical reactions and pathways involving dGMP, deoxyguanosine monophosphate (2'-deoxyguanosine 5'-phosphate).
Identifier: GO:0046054
Synonyms: dGMP metabolism
Parent terms: is a purine deoxyribonucleotide metabolic process; is a purine deoxyribonucleoside monophosphate metabolic process
Child terms with annotated genes: dGMP catabolic process (9)
Aspect: biological process
Evidence codes: IDA direct assay; IEA electronic annotation; ISO sequence orthology

Genes annotated directly (2):
- Nt5c2 (5'-nucleotidase, cytosolic II): involved in, IDA PMID:6260203; IEA; ISO
- Guk1 (guanylate kinase 1): involved in, IDA PMID:4307347

Further genes annotated to more specific terms (8):
- Dnph1 (2'-deoxynucleoside 5'-phosphate N-hydrolase 1)
- Gda (guanine deaminase)
- Nt5c (5', 3'-nucleotidase, cytosolic)
- Nt5c1a (5'-nucleotidase, cytosolic IA)
- Nt5m (5',3'-nucleotidase, mitochondrial)
- Urad (ureidoimidazoline (2-oxo-4-hydroxy-4-carboxy-5-) decarboxylase)
- Urah (urate (5-hydroxyiso-) hydrolase)
- Xdh (xanthine dehydrogenase)
